Organism: Homo sapiens
Source: CellMarker 2.0
Tissue: Retina
Condition: normal

Marker genes (2):
- RLBP1 (retinaldehyde binding protein 1): experiment (PMID 32023475)
- SLC1A3 (solute carrier family 1 member 3): experiment (PMID 32023475)

Cell type: Glial cell, Retina
Cell Ontology: CL:0000125
Papers: Single-Cell Transcriptomic Comparison of Human Fetal Retina, hPSC-Derived Retinal Organoids, and Long-Term Retinal Cultures. Cell reports 2020 (PMID 32023475)
